Organism: Homo sapiens
Source: Probes & Drugs

Targets (9):
- SLC6A4 (solute carrier family 6 member 4): biochemical pActivity 8.7
- GPRC6A (G protein-coupled receptor class C group 6 member A): allosteric modulator; biochemical pActivity 5.0
- GRM5 (glutamate metabotropic receptor 5): allosteric modulator; biochemical pActivity 5.08
- CYP2D6 (cytochrome P450 family 2 subfamily D member 6 (gene/pseudogene)): biochemical pActivity 8.85
- ADRB2 (adrenoceptor beta 2): biochemical pActivity 6.87
- CASR (calcium sensing receptor): allosteric modulator, antagonist; biochemical pActivity 6.7; cellular pActivity 7.61
- SLC6A2 (solute carrier family 6 member 2): biochemical pActivity 6.7
- KCNH2 (potassium voltage-gated channel subfamily H member 2): biochemical pActivity 6.71
- SLC6A3 (solute carrier family 6 member 3): biochemical pActivity 6.7

Compound: NPS-2143
